protein localization to site of double-strand break
Arabidopsis thaliana, Gene Ontology annotations

Any process in which a protein is transported to, or maintained at, a region of a chromosome at which a DNA double-strand break has occurred.

Identifier: GO:1990166
Synonyms: protein localisation to site of double-strand break; protein localization to double-strand break site; protein localization to site of DSB
Parent terms: is a protein localization to chromosome
Aspect: biological process
Evidence codes: IBA biological aspect of ancestor

Genes annotated directly (1):
- ELF9 (RNA binding (RRM/RBD/RNP motifs) family protein): involved in, IBA
